Set: carbohydrate derivative transport
Species: Homo sapiens
Database: Harmonizome dataset GO Biological Process Annotations 2015
Description: The directed movement of a carbohydrate derivative into, out of or within a cell, or between cells, by means of some agent such as a transporter or pore. (Gene Ontology, GO_1901264)
Link: http://amigo.geneontology.org/amigo/term/GO:1901264
Set type: biological process

Genes (41):
- ABCG1 (ATP binding cassette subfamily G member 1)
- CALHM1 (calcium homeostasis modulator 1)
- CPTP (ceramide-1-phosphate transfer protein)
- G6PC1 (glucose-6-phosphatase catalytic subunit 1)
- G6PC3 (glucose-6-phosphatase catalytic subunit 3)
- GJA1 (gap junction protein alpha 1)
- GLTP (glycolipid transfer protein)
- GUK1 (guanylate kinase 1)
- LBP (lipopolysaccharide binding protein)
- NPC2 (NPC intracellular cholesterol transporter 2)
- PLA2G10 (phospholipase A2 group X)
- PLEKHA8 (pleckstrin homology domain containing A8)
- RFT1 (RFT1 glycolipid translocator homolog)
- SCARB1 (scavenger receptor class B member 1)
- SLC17A3 (solute carrier family 17 member 3)
- SLC17A5 (solute carrier family 17 member 5)
- SLC25A17 (solute carrier family 25 member 17)
- SLC25A19 (solute carrier family 25 member 19)
- SLC25A24 (solute carrier family 25 member 24)
- SLC25A26 (solute carrier family 25 member 26)
- SLC25A42 (solute carrier family 25 member 42)
- SLC25A6 (solute carrier family 25 member 6)
- SLC28A1 (solute carrier family 28 member 1)
- SLC28A2 (solute carrier family 28 member 2)
- SLC28A3 (solute carrier family 28 member 3)
- SLC29A1 (solute carrier family 29 member 1 (Augustine blood group))
- SLC29A2 (solute carrier family 29 member 2)
- SLC29A3 (solute carrier family 29 member 3)
- SLC29A4 (solute carrier family 29 member 4)
- SLC35A1 (solute carrier family 35 member A1)
- SLC35A2 (solute carrier family 35 member A2)
- SLC35A3 (solute carrier family 35 member A3)
- SLC35A5 (solute carrier family 35 member A5)
- SLC35B1 (solute carrier family 35 member B1)
- SLC35B2 (solute carrier family 35 member B2)
- SLC35B4 (solute carrier family 35 member B4)
- SLC35D1 (solute carrier family 35 member D1)
- SLC35D2 (solute carrier family 35 member D2)
- SLC37A4 (solute carrier family 37 member 4)
- SLC50A1 (solute carrier family 50 member 1)
- VLDLR (very low density lipoprotein receptor)
